PRSS38 (Homo sapiens): relations recorded in curated interaction databases

PRSS38 interacts with OTUB1 (IntAct/BioGRID) [PMID 26752685].